# PMC4058023-oncotarget-05-2513-s001.pdf-1-MET MET

Organism: Homo sapiens
Source: Enrichr library Rummagene kinases
Set type: gene sets mined from supplementary tables of open-access papers
Resource: https://rummagene.com/

Genes (29):
APLP2, ATP2B1, BAZ2B, BCAR3, CADPS, CXCL11, CXCL12, DKK3, DPP4, DSC2, ELMOD1, ERO1A, KDM7A, KIAA0319L, LCOR, LRATD2, MAP4K4, MFHAS1, NOVA1, PTPRE, PTPRZ1, RTKN, SEMA3A, SLC39A10, SRPK1,
TAGLN3, TANC2, TMEM107, TMEM117

Study: PMC4058023
